Organism: Homo sapiens
Source: Harmonizome dataset GeneSigDB Published Gene Signatures
Set type: PubMedID
Association: gene-PubMedID associations by PubMedID of publication reporting gene signature
Measurement: association by data aggregation

Genes (33):
- TPBG (trophoblast glycoprotein)
- CD2BP2 (CD2 cytoplasmic tail binding protein 2)
- CINP (cyclin dependent kinase 2 interacting protein)
- GAS2L1 (growth arrest specific 2 like 1)
- SLAMF9 (SLAM family member 9)
- SLC35E4 (solute carrier family 35 member E4)
- PDLIM4 (PDZ and LIM domain 4)
- IKBIP (IKBKB interacting protein)
- ARG2 (arginase 2)
- NOP14-AS1 (NOP14 antisense RNA 1)
- BPGM (bisphosphoglycerate mutase)
- TXNRD2 (thioredoxin reductase 2)
- ZBTB46 (zinc finger and BTB domain containing 46)
- SRA1 (steroid receptor RNA activator 1)
- ZNF804A (zinc finger protein 804A)
- MKLN1 (muskelin 1)
- RGS14 (regulator of G protein signaling 14)
- TANGO2 (transport and golgi organization 2 homolog)
- SLC7A6OS (solute carrier family 7 member 6 opposite strand)
- FAM114A1 (family with sequence similarity 114 member A1)
- JOSD1 (Josephin domain containing 1)
- U2AF1 (U2 small nuclear RNA auxiliary factor 1)
- TMEM184B (transmembrane protein 184B)
- IFIH1 (interferon induced with helicase C domain 1)
- NTSR1 (neurotensin receptor 1)
- RBM33 (RNA binding motif protein 33)
- MAPK11 (mitogen-activated protein kinase 11)
- IL11 (interleukin 11)
- MAP4 (microtubule associated protein 4)
- TWF2 (twinfilin actin binding protein 2)
- UROD (uroporphyrinogen decarboxylase)
- TMED3 (transmembrane p24 trafficking protein 3)
- METTL22 (methyltransferase 22, Kin17 lysine)

Set: 19176396-SuppTable4
Study: PMID:19176396
Link: http://genesigdb.org/genesigdb/signaturedetail.jsp?signatureId=19176396-SuppTable4
